second-messenger-mediated signaling
Homo sapiens, miEAA, miRPathDB GO Biological process mature

microRNAs (6):
- hsa-miR-1-3p
- hsa-miR-125a-5p
- hsa-miR-126-3p
- hsa-miR-187-3p
- hsa-miR-199a-5p
- hsa-miR-4670-5p
